# PMC3644282-1471-2164-14-110-S3.xls-Contextual Gene Set Ref Can-DLX3 DLX3

Organism: Homo sapiens
Source: Enrichr library Rummagene transcription factors
Set type: gene sets mined from supplementary tables of open-access papers
Resource: https://rummagene.com/

Genes (95):
AGO2, ANKRD23, ARG2, ARID2, ASAH1, BRCA1, CA12, CACNA1B, CACNG3, CCDC183, CCNC, CCNI, CD209, CD44, CHST7, CHST9, CNFN, COL12A1, CTSH, CUL5, CWF19L1, CYB5B, DHFR, DHFR2, DLX4,
DNAJC9, DRD3, ENOX2, EPHA3, EXO1, FAM219A, GPATCH8, GULP1, GZMK, H2AC4, H2AC8, HEBP1, HSPB3, IFI27, IFI27L1, IFI27L2, IQCE, ITGA11, ITGB5, ITIH5, KCTD15, KIF11, LAMTOR3, LRP10, MMP3,
MOCOS, MYL3, NAGLU, NCKAP1, NEBL, NEUROG1, NFIB, NFIL3, NKD1, NMB, NXT2, PCDH11X, PCDH11Y, PHF11, PPP1R1B, PSTPIP2, PTPN23, PTPRH, RBM6, RNF111, RPL12, RPS21, RUSC2, SAA4, SDCCAG8,
SDR9C7, SEC61B, SETD4, SH2D1B, SLC25A16, SNX14, SSX2IP, TARS3, TBC1D14, TF, THUMPD1, TM9SF2, TNFSF18, TRIO, TSN, TXNDC5, UTS2R, WDR12, ZMYM2, ZNRF3

Study: PMC3644282
